Compound: OUABAIN
Species: Homo sapiens
Database: DGIdb

Targets (10):
- AR (androgen receptor): DTC
- ATAD5 (ATPase family AAA domain containing 5): DTC
- ATP1A1 (ATPase Na+/K+ transporting subunit alpha 1): TEND, TTD, TdgClinicalTrial
- GMNN (geminin DNA replication inhibitor): DTC
- IDH1 (isocitrate dehydrogenase (NADP(+)) 1): DTC
- KLF5 (KLF transcription factor 5): DTC
- NFE2L2 (NFE2 like bZIP transcription factor 2): DTC
- NR3C1 (nuclear receptor subfamily 3 group C member 1): DTC
- SMAD3 (SMAD family member 3): DTC
- STAT3 (signal transducer and activator of transcription 3): DTC
